Organism: Homo sapiens
Source: DisGeNET, all sources
Class: Disease or Syndrome

Score 0.1 to 0.3 (11):
ACAN ATRX DAXX ERCC2 ERCC3 GTF2E2 SDHD TSPYL1 RNF113A MPLKIP GTF2H5

Score below 0.1, mostly text-mined (18):
ADRB2 AGT CD58 CD55 SLC29A1 IL11 MT-CO1 PTGDS PTGS1 ROS1 TRIM26 ARID3B HPGDS ANO1 MYDGF IL25 PPM1K COPD

Disease: Bronchospasm
UMLS: C0006266
